Organism: Mus musculus
Source: miEAA, miRTarBase mature

microRNAs (5):
mmu-miR-5125, mmu-miR-340-5p, mmu-miR-3110-5p, mmu-miR-1251-5p, mmu-miR-346-5p

microRNA set: Peli2
